Disease: paramyotonia congenita of Von Eulenburg
Species: Saccharomyces cerevisiae S288C
Database: Alliance of Genome Resources disease annotations
Description: A neuromuscular disease characterized by onset in infancy or early childhood of bouts of myotonia and muscle weakness that are increased by cold exposure that has material basis in heterozygous mutation in the SCN4A gene on chromosome 17q23.3.
Identifier: DOID:0111538
Synonyms: Eulenburg disease; myotonia congenita intermittens; paralysis periodica paramyotonica; PARAMYOTONIA CONGENITA; PMC; Von Eulenburg paramyotonia congenita
Parent terms: is a autosomal dominant disease; is a myotonic disease
Evidence codes: IEA electronic annotation

Associated genes (1):
- CCH1 (calcium channel protein CCH1): implicated via orthology, IEA based on SCN4A (Hsa)
